# Sosuga virus hemagglutinin-neuraminidase

Organism: Homo sapiens
Source: Enrichr library Virus-Host PPI P-HIPSTer 2020
Set type: human proteins that interact, or are predicted to interact, with a virus or viral protein
Resource: http://phipster.org/

Genes (9):
- GRB2 (growth factor receptor bound protein 2)
- YWHAG (tyrosine 3-monooxygenase/tryptophan 5-monooxygenase activation protein gamma)
- YWHAB (tyrosine 3-monooxygenase/tryptophan 5-monooxygenase activation protein beta)
- YWHAH (tyrosine 3-monooxygenase/tryptophan 5-monooxygenase activation protein eta)
- YWHAZ (tyrosine 3-monooxygenase/tryptophan 5-monooxygenase activation protein zeta)
- ESR1 (estrogen receptor 1)
- ITGA4 (integrin subunit alpha 4)
- YWHAQ (tyrosine 3-monooxygenase/tryptophan 5-monooxygenase activation protein theta)
- YWHAE (tyrosine 3-monooxygenase/tryptophan 5-monooxygenase activation protein epsilon)
